FAM167A
Homo sapiens, miEAA, miRTarBase mature

microRNAs (2):
hsa-miR-124-3p, hsa-miR-1-3p
